# cell fate commitment

Organism: Drosophila melanogaster
Source: Gene Ontology annotations
Aspect: biological process
Evidence codes: IBA biological aspect of ancestor; IEA electronic annotation; IGI genetic interaction; IMP mutant phenotype; NAS non-traceable author statement; TAS traceable author statement

The cellular developmental process by which a cell establishes the intrinsic character of a cell or tissue region irreversibly committing it to a particular fate.

Genes annotated directly (14):
- ap (apterous): involved in, NAS PMID:11486054
- ato (atonal): involved in, IMP PMID:10357938
- egh (egghead): involved in, IMP PMID:9012507; IMP PMID:9533964
- Gmd (GDP-mannose 4,6-dehydratase): involved in, IMP PMID:21965616
- N (Notch): involved in, IMP PMID:21965616
- O-fut1 (O-fucosyltransferase 1): involved in, IMP PMID:21965616
- pros (prospero): involved in, IMP PMID:17141154
- rumi (rumi): involved in, IMP PMID:21965616
- sim (single-minded): involved in, IEA
- skd (skuld): involved in, IGI with Scr PMID:11090137
- tll (tailless): involved in, IMP PMID:10357938; IMP PMID:26111972
- trh (trachealess): involved in, IEA
- ttk (tramtrack): involved in, IEA
- WASp (WASp): involved in, TAS PMID:15196561

Genes annotated directly: involved in, IBA (14):
- Wnt4 (Wnt oncogene analog 4)
- srp (serpent)
- Wnt5 (Wnt oncogene analog 5)
- grn (grain)
- Blimp-1 (Blimp-1)
- wg (wingless)
- Wnt2 (Wnt oncogene analog 2)
- Wnt6 (Wnt oncogene analog 6)
- Sox102F (Sox102F)
- GATAd (GATAd)
- pnr (pannier)
- GATAe (GATAe)
- Wnt10 (Wnt oncogene analog 10)
- wntD (wnt inhibitor of Dorsal)

Further genes annotated to more specific terms (287):
14-3-3epsilon 14-3-3zeta abd-A Abd-B ac Actbeta AGO1 alpha-Spec amon amos amx ana2 Ankle2 Antp aop Apc Apc2 aPKC ara Arl2 arm ase ast Asx aurA
bap baz bdg bi BicD bin BobA bon bora boss br brat Brd bsh btl byn cas cato caup Cbl Cdc42 Cdk1 Cep135 CG12605 CG43324
CG9849 chm Cka CkIIalpha clu cnk cnn cpa Cph csw CtBP Cul3 Cul5 CycA CycE da dac dap daw Dbx Dcr-1 DCTN1-p150 Delta Dhc64C dlg1
Doc1 Doc2 Doc3 dos dpn dpp Dr drk drosha Dsor1 E(spl)m2-BFM E(spl)m4-BFM E(spl)m6-BFM E(spl)m8-HLH E(spl)malpha-BFM eas EcR Egfr egl egr elB emc en enc esg
exex ey fand flfl Fmr1 ftz Fur2 fz fz2 Galphai gbb Gbeta13F gcl gcm Ggamma1 gl grh H H15 ham hb hdm Hey hh hkb
how hpo Hr3 hth htl hts ind insc inv jar jeb Jra Kah kay kibra klg Klp10A Klp98A klu kn Kr ksr kuz l(1)sc l(2)gl
lab Lis-1 Lkb1 lncRNA:CR31781 loco lola lz Mad mael mam mei-41 mei-9 melt Mer mgr mib1 mid mio mira mirr Mmp2 msi msk msps mts
mud mus301 mus312 myo Nct nej neur nkd noc nst nudE nuf numb oc ocm okr org-1 osa pan par-1 par-6 pasha Patronin pav pcs
PDZ-GEF Pez Pfdn2 phyl pins piwi pnt polo pon Ppt1 ptc Pten put pyd pyr Rab11 Raf Rala Rap1 Ras85D rho rin rl rn ro
robo2 ru run RunxA RunxB S salm Sara sav sc scrib scrt sens seq Ser sev Sgt1 shot simj sina Sirt1 slou Smox sna Sos
spen spg spi spn-A spn-B spn-D spn-E stau stumps Su(H) sv svp Tao Tbcd ths tj tkv tld Tom tor Traf4 tsl tsu tum tup
twi tws Ubx uif vn vnd wake wor wts yki Zif zld

Identifier: GO:0045165
Parent terms: is a cellular developmental process; part of cell differentiation
Child terms with annotated genes: cell fate specification (88); cell fate determination (136); determination of imaginal disc primordium (11); neuroblast fate commitment (34); glial cell fate commitment (3); compound eye cone cell fate commitment (2); muscle cell fate commitment (15); cell-cell signaling involved in cell fate commitment (11); oocyte fate commitment (2); myoblast fate commitment (3); neuron fate commitment (96); stem cell fate commitment (6); asymmetric neuroblast division (44); cell fate commitment involved in pattern specification (36); cell fate commitment involved in formation of primary germ layer (17); cardiac cell fate commitment (12)
